Orthodeoxia
Homo sapiens, Human Phenotype Ontology gene annotations

Low level of blood oxygen induced by changing from a recumbent to an upright position.

Identifier: HP:0033367
Parent terms: is a Hypoxemia

Genes with this phenotype in their diseases (14):
- SFTPA2 (surfactant protein A2): Idiopathic pulmonary fibrosis (ORPHA:2032, occasional)
- DPP9 (dipeptidyl peptidase 9): Idiopathic pulmonary fibrosis (ORPHA:2032, occasional)
- SFTPA1 (surfactant protein A1): Idiopathic pulmonary fibrosis (ORPHA:2032, occasional)
- FAM13A (family with sequence similarity 13 member A): Idiopathic pulmonary fibrosis (ORPHA:2032, occasional)
- PARN (poly(A)-specific ribonuclease): Idiopathic pulmonary fibrosis (ORPHA:2032, occasional)
- SFTPC (surfactant protein C): Idiopathic pulmonary fibrosis (ORPHA:2032, occasional)
- ABCA3 (ATP binding cassette subfamily A member 3): Idiopathic pulmonary fibrosis (ORPHA:2032, occasional)
- TERT (telomerase reverse transcriptase): Idiopathic pulmonary fibrosis (ORPHA:2032, occasional)
- MUC5B (mucin 5B, oligomeric mucus/gel-forming): Idiopathic pulmonary fibrosis (ORPHA:2032, occasional)
- DSP (desmoplakin): Idiopathic pulmonary fibrosis (ORPHA:2032, occasional)
- ATP11A (ATPase phospholipid transporting 11A): Idiopathic pulmonary fibrosis (ORPHA:2032, occasional)
- RTEL1 (regulator of telomere elongation helicase 1): Idiopathic pulmonary fibrosis (ORPHA:2032, occasional)
- STN1 (STN1 subunit of CST complex): Idiopathic pulmonary fibrosis (ORPHA:2032, occasional)
- TERC (telomerase RNA component): Idiopathic pulmonary fibrosis (ORPHA:2032, occasional)
